# E2f4 (E2F transcription factor 4) (part 2 of 3)

Organism: Mus musculus
Source: TFLink, small- and large-scale evidence

Targets, continued:
Gng5, Gng8, Gnl2, Gnl3, Gnl3l, Gnpat, Gnpda1, Gnpda2, Gnpnat1, Gnptab, Gnptg, Gns, Golga1, Golga2, Golga3, Golga4, Golga5, Golga7, Golgb1, Golim4, Golm2, Golph3, Golt1b, Gon7, Gopc,
Gorab, Gorasp2, Gosr1, Gosr2, Got1, Got2, Gpaa1, Gpalpp1, Gpam, Gpank1, Gpat4, Gpatch1, Gpatch11, Gpatch2, Gpatch2l, Gpatch8, Gpbp1, Gpbp1l1, Gpc1, Gpc4, Gpc6, Gpcpd1, Gpd1l, Gpd2, Gphn,
Gpi1, Gpkow, Gpn1, Gpn2, Gpn3, Gpr107, Gpr108, Gpr137, Gpr137c, Gpr146, Gpr155, Gpr173, Gpr180, Gpr19, Gpr3, Gpr39, Gpr63, Gpr88, Gprasp3, Gprc5a, Gprc5b, Gprc6a, Gps1, Gpsm1, Gpsm2,
Gpt2, Gpx1, Gpx3, Gpx4, Gramd1a, Gramd1b, Gramd2a, Gramd2b, Gramd4, Grb2, Grcc10, Grem1, Grhl1, Grhpr, Gria2, Grik4, Grk2, Grk4, Grk5, Grk6, Grm8, Grn, Grp, Grpel1, Grpel2,
Grpr, Grsf1, Grwd1, Gsap, Gsc, Gsdmd, Gsdme, Gse1, Gsk3a, Gsk3b, Gskip, Gsn, Gspt1, Gss, Gstcd, Gstm1, Gsto1, Gsto2, Gstz1, Gtf2a1, Gtf2a2, Gtf2b, Gtf2e1, Gtf2e2, Gtf2f1,
Gtf2f2, Gtf2h1, Gtf2h2, Gtf2h3, Gtf2h5, Gtf2i, Gtf2ird1, Gtf2ird2, Gtf3a, Gtf3c1, Gtf3c2, Gtf3c3, Gtf3c4, Gtf3c5, Gtf3c6, Gtpbp1, Gtpbp10, Gtpbp2, Gtpbp3, Gtpbp4, Gtpbp6, Gtpbp8, Gtse1, Gucd1, Gucy1a2,
Gucy1b1, Guf1, Guk1, Gulp1, Gusb, Gxylt1, Gxylt2, Gyg1, Gys1, Gzf1, H13, H1f10, H1f2, H1f4, H1f5, H2-T22, H2ac10, H2ac11, H2ac12, H2ac13, H2ac15, H2ac18, H2ac21, H2ac22, H2ac23,
H2ac4, H2ac6, H2ac7, H2ac8, H2aj, H2ax, H2az1, H2az2, H2bc12, H2bc14, H2bc18, H2bc22, H2bc3, H2bc4, H2bc7, H2bc9, H3-3a, H3c1, H3c2, H4c1, H6pd, Habp4, Hacd1, Hacd2, Hacd3,
Hace1, Hacl1, Hacl2, Hadha, Hadhb, Hagh, Haghl, Hap1, Hapln4, Harbi1, Hars1, Hars2, Haspin, Hat1, Haus1, Haus2, Haus3, Haus4, Haus5, Haus6, Haus7, Haus8, Hax1, Hbegf, Hbp1,
Hbs1l, Hcar2, Hccs, Hcfc1, Hcfc1r1, Hcfc2, Hck, Hcn1, Hcst, Hdac10, Hdac11, Hdac4, Hdac5, Hdac6, Hdac7, Hdac8, Hddc3, Hdgf, Hdgfl2, Hdgfl3, Hdhd2, Hdhd3, Hdlbp, Heatr3, Heatr5a,
Heatr5b, Heatr6, Heatr9, Heca, Hectd1, Hectd3, Hectd4, Heg1, Helb, Hells, Helq, Hemgn, Hemk1, Hemk2, Hepacam2, Herc1, Herc2, Herc3, Herc4, Herc6, Herpud1, Herpud2, Hes1, Hes2, Hes6,
Hexa, Hexb, Hexd, Hexim1, Hexim2, Hey2, Heyl, Hgfac, Hgh1, Hgs, Hgsnat, Hhat, Hhex, Hibadh, Hibch, Hic2, Hid1, Hif1a, Hif1an, Higd1a, Higd2a, Hikeshi, Hilpda, Hinfp, Hint1,
Hint2, Hint3, Hip1, Hipk2, Hipk3, Hira, Hirip3, Hist1h2ap, Hivep2, Hivep3, Hjurp, Hjv, Hk1, Hk2, Hlf, Hltf, Hmbox1, Hmbs, Hmces, Hmg20a, Hmg20b, Hmga1, Hmga2, Hmgb1, Hmgb2,
Hmgb3, Hmgcl, Hmgcr, Hmgcs1, Hmgn2, Hmgn5, Hmgxb3, Hmgxb4, Hmmr, Hmox1, Hmox2, Hmx2, Hnrnpa0, Hnrnpa1, Hnrnpa2b1, Hnrnpa3, Hnrnpab, Hnrnpc, Hnrnpd, Hnrnpdl, Hnrnpf, Hnrnph1, Hnrnph2, Hnrnph3, Hnrnpk,
Hnrnpl, Hnrnpll, Hnrnpr, Hnrnpu, Hnrnpul1, Hnrnpul2, Homer1, Homer3, Homez, Hook2, Hook3, Hoxa1, Hoxa2, Hoxa3, Hoxa4, Hoxa5, Hoxb5, Hoxc10, Hoxc13, Hoxc5, Hoxc6, Hoxc9, Hoxd8, Hp1bp3, Hpcal1,
Hpdl, Hpf1, Hpgd, Hprt1, Hps1, Hps3, Hps4, Hps5, Hps6, Hr, Hras, Hrh3, Hrob, Hs1bp3, Hs2st1, Hs3st1, Hs6st1, Hs6st2, Hscb, Hsd11b1, Hsd17b11, Hsd17b12, Hsd17b4, Hsd17b7, Hsd3b7,
Hsdl1, Hsdl2, Hsf1, Hsf2, Hsf2bp, Hsf4, Hsp90aa1, Hsp90ab1, Hsp90b1, Hspa12a, Hspa13, Hspa14, Hspa2, Hspa4, Hspa4l, Hspa5, Hspa8, Hspa9, Hspb6, Hspb8, Hspbap1, Hspbp1, Hspd1, Hspe1, Hspg2,
Hsph1, Htatsf1, Htr1b, Htra1, Htra2, Htra3, Htra4, Hunk, Hus1, Huwe1, Hvcn1, Hyal2, Hycc1, Hycc2, Hydin, Hyi, Hykk, Hyls1, Hyou1, Hypk, Iah1, Iars1, Iars2, Iba57, Ibtk,
Ica1l, Icam1, Icam4, Icam5, Ice2, Icmt, Icosl, Id1, Id2, Id3, Id4, Idh1, Idh2, Idh3a, Idh3b, Idh3g, Idi1, Idua, Ier2, Ier3ip1, Ier5, Ier5l, Iffo1, Iffo2, Ifi30,
Ifi35, Ifit2, Ifitm10, Ifnar1, Ifngr1, Ifrd1, Ifrd2, Ift122, Ift140, Ift172, Ift20, Ift22, Ift25, Ift27, Ift38, Ift43, Ift46, Ift52, Ift54, Ift56, Ift57, Ift70a1, Ift74, Ift80, Ift81,
Ift88, Igdcc3, Igf2bp2, Igf2bp3, Igfbp4, Igfbp5, Igfbp7, Ighmbp2, Igsf11, Igsf8, Igsf9, Ik, Ikbip, Ikbkb, Ikbke, Ikbkg, Ikzf2, Ikzf5, Il10rb, Il11ra1, Il12b, Il13ra1, Il17rc, Il1a, Il1r1,
Il1rap, Il27, Il3ra, Il4i1, Il6, Il6ra, Il6st, Il7, Ildr2, Ilf2, Ilf3, Ilk, Ilkap, Immp1l, Immp2l, Immt, Imp3, Imp4, Impa1, Impa2, Impact, Impdh2, Inafm1, Inafm2, Inava,
Incenp, Inf2, Ing1, Ing2, Ing3, Ing4, Ing5, Inha, Inhca, Inip, Inka1, Inka2, Ino80, Ino80b, Ino80c, Ino80d, Ino80e, Inpp1, Inpp4a, Inpp5b, Inpp5e, Inpp5f, Inpp5k, Insig1, Insig2,
Insl6, Insr, Insyn1, Ints10, Ints11, Ints12, Ints14, Ints2, Ints3, Ints4, Ints5, Ints6, Ints6l, Ints7, Ints9, Intu, Invs, Ip6k1, Ip6k2, Ipmk, Ipo11, Ipo13, Ipo4, Ipo5, Ipo7,
Ipo9, Ipp, Ippk, Iqank1, Iqcb1, Iqce, Iqcg, Iqch, Iqck, Iqgap1, Iqgap3, Iqsec1, Irag1, Irak1, Irak1bp1, Irak2, Irak4, Ireb2, Irf1, Irf2, Irf2bp1, Irf2bp2, Irf2bpl, Irf3, Irf5,
Irf8, Irgq, Irs1, Irs2, Irx2, Irx3, Irx5, Isca1, Isca2, Iscu, Isg20l2, Isl1, Islr2, Ism1, Ism2, Isoc1, Isoc2a, Isoc2b, Ist1, Isy1, Itch, Itfg1, Itfg2, Itga1, Itga2b,
Itga6, Itga7, Itga8, Itgav, Itgax, Itgb1, Itgb1bp1, Itgb3, Itgb3bp, Itgb5, Itgb8, Itm2b, Itpa, Itpk1, Itpka, Itpkc, Itpr1, Itpr3, Itprid2, Itprip, Itpripl1, Itsn1, Itsn2, Ivd, Ivns1abp,
Iws1, Izumo1, Izumo4, Jade1, Jade2, Jade3, Jag1, Jag2, Jagn1, Jak1, Jak2, Jak3, Jakmip1, Jarid2, Jcad, Jdp2, Jkamp, Jmjd1c, Jmjd4, Jmjd6, Jmjd7, Jmy, Josd1, Josd2, Jph1,
Jpt1, Jpt2, Jtb, Jun, Junb, Kalrn, Kank1, Kank2, Kank4, Kansl1, Kansl2, Kansl3, Kars1, Kat14, Kat2b, Kat5, Kat6a, Kat6b, Kat7, Kat8, Katna1, Katnal1, Katnal2, Katnb1, Katnbl1,
Katnip, Kazald1, Kbtbd2, Kbtbd3, Kbtbd4, Kbtbd6, Kbtbd7, Kbtbd8, Kcmf1, Kcna3, Kcnab2, Kcnh2, Kcnh6, Kcnip3, Kcnj2, Kcnk5, Kcnmb4, Kcns2, Kcnt2, Kcp, Kctd1, Kctd10, Kctd11, Kctd13, Kctd15,
Kctd18, Kctd2, Kctd21, Kctd3, Kctd5, Kctd6, Kctd7, Kctd9, Kdelr1, Kdelr2, Kdelr3, Kdg4, Kdm1a, Kdm1b, Kdm2b, Kdm3a, Kdm3b, Kdm4a, Kdm4b, Kdm4c, Kdm4d, Kdm5a, Kdm5b, Kdm5c, Kdm6a,
Kdm7a, Kdm8, Kdsr, Keap1, Khdc4, Khdrbs3, Khk, Khnyn, Khsrp, Kiaa0100, Kiaa0895, Kif11, Kif13a, Kif13b, Kif14, Kif15, Kif16b, Kif18a, Kif18b, Kif20a, Kif20b, Kif21a, Kif22, Kif23, Kif24,
Kif26a, Kif26b, Kif2a, Kif2c, Kif3a, Kif3b, Kif3c, Kif5b, Kif6, Kif9, Kifap3, Kifbp, Kifc1, Kifc2, Kifc5b, Kin, Kirrel1, Kirrel3, Kiss1r, Kitl, Kiz, Klc1, Klf10, Klf11, Klf13,
Klf16, Klf2, Klf3, Klf4, Klf5, Klf7, Klf9, Klhdc1, Klhdc10, Klhdc2, Klhdc3, Klhdc4, Klhdc8b, Klhl10, Klhl11, Klhl12, Klhl15, Klhl18, Klhl2, Klhl20, Klhl21, Klhl22, Klhl24, Klhl25, Klhl26,
Klhl28, Klhl36, Klhl7, Klhl8, Klhl9, Kmt2a, Kmt2b, Kmt2d, Kmt2e, Kmt5a, Kmt5b, Kmt5c, Knl1, Knop1, Knstrn, Kntc1, Kpna1, Kpna2, Kpna3, Kpna4, Kpnb1, Kptn, Kras, Krcc1, Kremen1,
Kri1, Krit1, Krr1, Krtcap2, Ksr1, Ksr2, Ktn1, Kxd1, Kyat1, Kyat3, L2hgdh, L3hypdh, L3mbtl2, Lacc1, Lactb, Lactb2, Lage3, Lair1, Lama5, Lamb1, Lamb2, Lamb3, Lamc1, Lamp1, Lamtor1,
Lamtor2, Lamtor3, Lamtor4, Lamtor5, Lancl1, Lancl2, Lap3, Laptm4a, Laptm4b, Large1, Large2, Larp1, Larp1b, Larp4, Larp4b, Larp7, Lars1, Las1l, Lasp1, Lats2, Lbh, Lbhd1, Lbr, Lca5, Lcat,
Lclat1, Lcmt1, Lcmt2, Lcor, Lcorl, Lcp1, Ldah, Ldb1, Ldha, Ldlr, Ldlrad3, Ldlrap1, Lef1, Lekr1, Lemd2, Lemd3, Leng8, Leprot, Letm1, Letm2, Letmd1, Lfng, Lgals1, Lgals3, Lgals8,
Lgalsl, Lgmn, Lgr4, Lhfpl6, Lhpp, Lhx2, Lhx4, Lias, Lif, Lifr, Lig1, Lig3, Lig4, Lima1, Limd1, Limd2, Lime1, Limk1, Limk2, Lims1, Lin37, Lin52, Lin54, Lin7c, Lin9,
Lins1, Lipe, Lipg, Lipt2, Litaf, Lix1l, Llgl1, Lman1, Lman2, Lman2l, Lmbr1, Lmbr1l, Lmbrd1, Lmbrd2, Lmcd1, Lmf1, Lmf2, Lmln, Lmna, Lmnb1, Lmnb2, Lmo4, Lmo7, Lmod1, Lmtk2,
Lmtk3, Lnpep, Lnpk, Lnx2, Lonp1, Lonp2, Lonrf1, Lonrf3, Lox, Loxhd1, Loxl1, Lpar1, Lpar2, Lpar6, Lpcat1, Lpcat3, Lpcat4, Lpgat1, Lpin1, Lpin2, Lpl, Lratd1, Lrba, Lrch3, Lrch4,
Lrfn4, Lrguk, Lrif1, Lrig1, Lrig2, Lrig3, Lrmda, Lrp1, Lrp10, Lrp11, Lrp12, Lrp5, Lrp6, Lrp8, Lrpap1, Lrpprc, Lrr1, Lrrc1, Lrrc14, Lrrc17, Lrrc20, Lrrc24, Lrrc27, Lrrc40, Lrrc41,
Lrrc42, Lrrc45, Lrrc46, Lrrc47, Lrrc49, Lrrc4c, Lrrc51, Lrrc56, Lrrc57, Lrrc58, Lrrc59, Lrrc61, Lrrc63, Lrrc73, Lrrc75a, Lrrc8a, Lrrc8b, Lrrc8c, Lrrc8d, Lrrcc1, Lrrfip1, Lrrfip2, Lrriq3, Lrrk2, Lrsam1,
Lrwd1, Lsg1, Lsm1, Lsm10, Lsm11, Lsm12, Lsm14a, Lsm14b, Lsm2, Lsm3, Lsm4, Lsm5, Lsm6, Lsm7, Lsm8, Lss, Lta4h, Ltbp1, Ltbr, Ltn1, Ltv1, Luc7l, Luc7l2, Luc7l3, Lurap1,
Luzp1, Lxn, Ly75, Ly86, Lyar, Lypd1, Lypla1, Lyplal1, Lyrm1, Lyrm4, Lyrm7, Lyrm9, Lyset, Lysmd2, Lysmd3, Lysmd4, Lyst, Lzic, Lztfl1, Lztr1, Lzts1, Lzts2, Lzts3, M6pr, Mab21l3,
Macf1, Macir, Maco1, Macrod1, Macrod2, Macroh2a1, Mad1l1, Mad2l1, Mad2l1bp, Madd, Maea, Maf, Maf1, Mafa, Mafb, Mafg, Mafk, Mageb3, Maged1, Maged2, Magi1, Magi2, Magi3, Magoh, Magohb,
Magt1, Maip1, Majin, Mak16, Malsu1, Malt1, Mamdc4, Maml1, Maml3, Mamld1, Man1a, Man1b1, Man1c1, Man2a1, Man2a2, Man2b1, Man2b2, Man2c1, Manba, Manbal, Manea, Manf, Maoa, Map1a, Map1b,
Map1lc3a, Map1lc3b, Map1s, Map2, Map2k1, Map2k2, Map2k3, Map2k4, Map2k5, Map2k7, Map3k12, Map3k14, Map3k2, Map3k20, Map3k3, Map3k4, Map3k5, Map3k7, Map3k8, Map4, Map4k1, Map4k2, Map4k3, Map4k4, Map4k5,
Map7d1, Mapda, Mapk1, Mapk11, Mapk14, Mapk1ip1, Mapk1ip1l, Mapk3, Mapk6, Mapk7, Mapk8, Mapk8ip2, Mapk8ip3, Mapk9, Mapkap1, Mapkapk2, Mapkapk5, Mapkbp1, Mapre1, Mapre2, Mapre3, Mapt, Marchf3, Marchf5, Marchf6,
Marchf7, Marchf8, Marcks, Marf1, Mark2, Mark3, Mars1, Mars2, Marveld1, Maskbp3, Mast2, Mast3, Mast4, Mastl, Mat2b, Matcap1, Matn2, Matn3, Matn4, Matr3, Mau2, Mavs, Mb21d2, Mbd2, Mbd3,
Mbd4, Mbd5, Mbd6, Mbip, Mblac1, Mblac2, Mbnl1, Mbnl2, Mbnl3, Mboat1, Mboat2, Mboat7, Mbtd1, Mbtps1, Mbtps2, Mcat, Mccc2, Mcee, Mcemp1, Mcf2l, Mcfd2, Mcl1, Mcm10, Mcm2, Mcm3,
Mcm3ap, Mcm4, Mcm6, Mcm7, Mcm8, Mcmbp, Mcoln1, Mcph1, Mcrip1, Mcrip2, Mcrs1, Mcts2, Mcu, Mcub, Mcur1, Mdc1, Mdfic, Mdga1, Mdh1, Mdh1b, Mdh2, Mdk, Mdm2, Mdm4, Mdn1,
Mdp1, Me2, Mea1, Meaf6, Mecp2, Mecr, Med1, Med10, Med12, Med13, Med13l, Med14, Med15, Med16, Med17, Med18, Med19, Med20, Med22, Med24, Med25, Med26, Med27, Med28, Med29,
Med30, Med31, Med4, Med6, Med7, Med8, Med9, Mef2a, Mef2b, Mef2c, Mef2d, Megf8, Megf9, Mei1, Meioc, Meiosin, Meis1, Meis2, Melk, Memo1, Men1, Meox1, Meox2, Mepce, Mertk,
Mesd, Metap1, Metap1d, Metap2, Metrn, Mettl1, Mettl13, Mettl14, Mettl15, Mettl16, Mettl18, Mettl21a, Mettl22, Mettl23, Mettl25, Mettl25b, Mettl26, Mettl28, Mettl3, Mettl4, Mettl5, Mettl6, Mettl8, Mettl9, Mex3a,
Mex3b, Mex3c, Mex3d, Mfap1a, Mfap1b, Mfap2, Mfap3, Mfap3l, Mff, Mfge8, Mfhas1, Mfn1, Mfsd1, Mfsd11, Mfsd12, Mga, Mgarp, Mgat1, Mgat2, Mgat4a, Mgat4b, Mgat5, Mgat5b, Mgll, Mgme1,
Mgmt, Mgst3, Mia2, Mia3, Mib1, Mib2, Mical1, Mical2, Micall1, Micall2, Micos10, Micu1, Micu2, Mid1, Mid1ip1, Mideas, Midn, Mief1, Mief2, Mien1, Mier1, Mier2, Mier3, Mif, Mif4gd,
Miga2, Miip, Mims1, Mims2, Mindy1, Mindy2, Mindy3, Mindy4, Minpp1, Mios, Mipep, Mipol1, Mis12, Mis18a, Mis18bp1, Misfa, Misp3, Mitd1, Mitf, Mix23, Mki67, Mkks, Mkln1, Mknk1, Mknk2,
Mkrn2, Mkrn3, Mkx, Mlec, Mlf1, Mlf2, Mlh1, Mlh3, Mlkl, Mllt1, Mllt10, Mllt11, Mllt3, Mllt6, Mlst8, Mlx, Mlxip, Mlycd, Mmaa, Mmab, Mmachc, Mmadhc, Mmd, Mme, Mmgt1,
Mmgt2, Mmp11, Mmp12, Mmp14, Mmp15, Mmp16, Mmp17, Mmp28, Mmp9, Mms19, Mms22l, Mmut, Mn1, Mnat1, Mnd1, Mnmip1, Mns1, Mnt, Moap1, Mob1a, Mob1b, Mob2, Mob3a, Mob3b, Mob3c,
Mob4, Mocs1, Mocs2, Mocs3, Mogs, Mok, Mon1a, Mon1b, Mon2, Morc2a, Morc3, Morc4, Morf4l1, Morf4l2, Morn1, Morn2, Morn4, Morn5, Mosmo, Mospd1, Mospd2, Mospd3, Mpc1, Mpc2, Mpdu1,
Mpdz, Mpg, Mphosph10, Mphosph6, Mphosph8, Mphosph9, Mplkip, Mpnd, Mpp2, Mpp7, Mprip, Mpst, Mpv17l, Mpv17l2, Mpz, Mpzl1, Mrc2, Mre11a, Mreg, Mrfap1, Mrgbp, Mrgpre, Mri1, Mrm1, Mrm2,
Mrm3, Mrnip, Mroh1, Mroh8, Mrpl1, Mrpl10, Mrpl11, Mrpl12, Mrpl13, Mrpl14, Mrpl15, Mrpl16, Mrpl17, Mrpl18, Mrpl19, Mrpl2, Mrpl20, Mrpl21, Mrpl24, Mrpl27, Mrpl28, Mrpl3, Mrpl30, Mrpl32, Mrpl33,
Mrpl34, Mrpl35, Mrpl36, Mrpl38, Mrpl39, Mrpl4, Mrpl40, Mrpl41, Mrpl42, Mrpl43, Mrpl44, Mrpl45, Mrpl46, Mrpl48, Mrpl49, Mrpl50, Mrpl51, Mrpl52, Mrpl53, Mrpl55, Mrpl57, Mrpl58, Mrpl9, Mrps11, Mrps12,
Mrps15, Mrps16, Mrps17, Mrps18a, Mrps18c, Mrps2, Mrps21, Mrps22, Mrps24, Mrps25, Mrps26, Mrps27, Mrps28, Mrps30, Mrps31, Mrps33, Mrps34, Mrps6, Mrps7, Mrps9, Mrrf, Mrs2, Mrtfa, Mrtfb, Mrto4,
Msantd2, Msh2, Msh3, Msh5, Msh6, Msl1, Msl2, Msl3, Msmo1, Msn, Msrb1, Msrb3, Msto1, Msx1, Mt-Cyb, Mt1, Mta2, Mtap, Mtarc2, Mtbp, Mtch1, Mtch2, Mtcl1, Mtcl2, Mtco1,
Mtcp1, Mtdh, Mterf3, Mterf4, Mtf1, Mtf2, Mtfmt, Mtfr1, Mtfr1l, Mtfr2, Mtg1, Mtg2, Mthfd1, Mthfd2, Mthfd2l, Mthfsd, Mtif2, Mtif3, Mtmr1, Mtmr10, Mtmr12, Mtmr14, Mtmr2, Mtmr3, Mtmr9,
Mtnap1, Mtnd1, Mtnd2, Mtnd5, Mtnd6, Mto1, Mtpap, Mtpn, Mtr, Mtres1, Mtrex, Mtrf1l, Mtrr, Mtss1, Mtss2, Mttp, Mturn, Mtus1, Mtx1, Mtx2, Mtx3, Mul1, Mus81, Mutyh, Mvb12a,
Mvb12b, Mvd, Mvk, Mxd1, Mxd3, Mxd4, Mxi1, Mxra7, Mxra8, Myb, Mybbp1a, Mybl2, Myc, Mycbp, Mycbp2, Mycn, Myd88, Mydgf, Myef2, Myg1, Myh10, Myh9, Myl12a, Myl12b, Myl4,
Myl6b, Mylip, Mylk, Mylk3, Mymx, Mynn, Myo10, Myo18a, Myo19, Myo1b, Myo1c, Myo1d, Myo1e, Myo1h, Myo5a, Myo6, Myo9a, Myo9b, Myod1, Myof, Myorg, Mypop, Mysm1, Myzap, Mzt1,
Mzt2, N4bp1, N4bp2l1, N4bp2l2, N4bp3, Naa10, Naa12, Naa15, Naa16, Naa20, Naa25, Naa30, Naa35, Naa38, Naa40, Naa50, Naa60, Naaa, Nab1, Nab2, Nabp1, Nabp2, Naca, Nacc1, Nacc2,
Nadk, Nadk2, Nadsyn1, Nae1, Naf1, Naga, Nagk, Naglu, Nagpa, Nampt, Nanos1, Nanp, Nans, Nap1l1, Nap1l4, Napa, Napb, Napepld, Napg, Narf, Nars1, Nars2, Nasp, Nat10, Nat2,
Nat8f1, Nat9, Natd1, Nav2, Naxd, Naxe, Nbas, Nbeal1, Nbeal2, Nbn, Nbr1, Ncam1, Ncapd2, Ncapg, Ncapg2, Ncaph, Ncaph2, Ncbp1, Ncbp2, Ncbp2as2, Ncbp3, Ncdn, Ncf1, Nck1, Nck2,
Nckap1, Nckap5, Nckap5l, Nckipsd, Ncln, Ncoa2, Ncoa4, Ncoa5, Ncoa6, Ncoa7, Ncor2, Ncs1, Ncstn, Ndc1, Ndc80, Nde1, Ndel1, Ndfip1, Ndfip2, Ndor1, Ndrg1, Ndrg3, Ndst3, Ndufa1, Ndufa10,
Ndufa11, Ndufa12, Ndufa13, Ndufa2, Ndufa3, Ndufa5, Ndufa6, Ndufa8, Ndufa9, Ndufab1, Ndufaf1, Ndufaf2, Ndufaf3, Ndufaf4, Ndufaf5, Ndufaf7, Ndufaf8, Ndufb10, Ndufb11, Ndufb2, Ndufb3, Ndufb4, Ndufb5, Ndufb6, Ndufb7,
Ndufb8, Ndufb9, Ndufc1, Ndufc2, Ndufs1, Ndufs3, Ndufs4, Ndufs5, Ndufs6, Ndufs7, Ndufs8, Ndufv1, Ndufv2, Ndufv3, Necap1, Necap2, Nectin1, Nectin3, Nedd1, Nedd4, Nedd4l, Nedd8, Nedd9, Neil3, Nek1,
Nek11, Nek2, Nek4, Nek6, Nek7, Nek9, Nelfa, Nelfcd, Nell2, Nemp1, Nemp2, Nenf, Nepn, Nes, Net1, Neu1, Neu3, Neurl1b, Neurl2, Neurl4, Neurod4, Nexn, Nf1, Nf2, Nfam1,
Nfat5, Nfatc2, Nfatc2ip, Nfatc3, Nfe2l1, Nfe2l2, Nfia, Nfib, Nfic, Nfil3, Nfix, Nfkb1, Nfkb2, Nfkbia, Nfkbib, Nfkbid, Nfkbiz, Nfrkb, Nfs1, Nfu1, Nfx1, Nfxl1, Nfya, Nfyb, Nfyc,
Ngdn, Ngly1, Nhej1, Nherf1, Nhlrc2, Nhlrc3, Nhp2, Nhs, Niban2, Nicn1, Nicol1, Nid2, Nif3l1, Nin, Ninj1, Ninl, Nip7, Nipa2, Nipal1, Nipbl, Nipsnap2, Nipsnap3b, Nisch, Nit1, Nit2,
Nkap, Nkapd1, Nkapl, Nkiras2, Nkrf, Nktr, Nle1, Nlgn2, Nln, Nlrp3, Nmb, Nmbr, Nmd3, Nme1, Nme2, Nme6, Nme7, Nmnat1, Nmral1, Nmrk1, Nmt1, Nmt2, Nmu, Nnmt, Nnt,
Noa1, Noazfp, Nob1, Noc2l, Noc3l, Noc4l, Nod1, Nol10, Nol11, Nol12, Nol4, Nol4l, Nol6, Nol7, Nol8, Nol9, Nolc1, Nom1, Nomo1, Nono, Nop10, Nop14, Nop16, Nop2, Nop53,
Nop56, Nop58, Nop9, Nopchap1, Nos1ap, Nosip, Notch1, Notch3, Nova1, Nox4, Noxo1, Npat, Npc1, Npc2, Npcd, Npdc1, Nphp1, Nphp3, Nphp4, Npl, Nploc4, Npm1, Npm3, Npnt, Npr1,
Npr3, Nprl2, Nprl3, Nptn, Nptxr, Nr1d1, Nr1d2, Nr1h2, Nr1h3, Nr1h4, Nr2c1, Nr2c2, Nr2c2ap, Nr2f1, Nr2f6, Nr3c2, Nr4a1, Nr4a2, Nr4a3, Nr6a1, Nradd, Nrarp, Nras, Nrbf2, Nrbp1,
Nrdc, Nrde2, Nrep, Nrf1, Nrg4, Nrip1, Nrip3, Nrk, Nrm, Nrp1, Nrp2, Nrros, Nrxn1, Nsa2, Nsd2, Nsd3, Nsdhl, Nsf, Nsfl1c, Nsg1, Nsl1, Nsmce1, Nsmce2, Nsmce3, Nsmce4a,
Nsrp1, Nsun2, Nsun3, Nsun4, Nsun5, Nsun6, Nt5c, Nt5c1a, Nt5c2, Nt5c3, Nt5c3b, Nt5dc1, Nt5dc3, Nt5m, Ntan1, Ntaq1, Nthl1, Ntn1, Ntn3, Ntpcr, Nuak1, Nuak2, Nub1, Nubp1, Nubp2,
Nubpl, Nucb1, Nucb2, Nucks1, Nucleolin, Nudc, Nudcd2, Nudcd3, Nudt1, Nudt12, Nudt14, Nudt16l1, Nudt17, Nudt18, Nudt19, Nudt2, Nudt21, Nudt22, Nudt4, Nudt5, Nudt6, Nudt8, Nudt9, Nuf2, Nufip1,
Nufip2, Numb, Numbl, Nup107, Nup133, Nup153, Nup155, Nup188, Nup205, Nup210, Nup214, Nup35, Nup37, Nup42, Nup43, Nup50, Nup54, Nup58, Nup85, Nup88, Nup93, Nupr1, Nupr2, Nus1, Nusap1,
Nutf2, Nutm1, Nvl, Nwd1, Nxf1, Nxn, Nxpe3, Nxph3, Nxt1, Nxt2, Nyap1, Nynrin, Oaf, Oard1, Oas1b, Oas1c, Oasl1, Oat, Oaz1, Obi1, Obsl1, Ocel1, Ociad1, Odad1, Odad3,
Odad4, Odc1, Odf2, Odf2l, Odr4, Ofd1, Oga, Ogdh, Ogdhl, Ogfod1, Ogfod2, Ogfod3, Ogfr, Ogfrl1, Ogg1, Ogt, Oip5, Ola1, Olfm1, Olfml2b, Olig1, Olig2, Olr1, Oma1, Opa1,
Opa3, Opn1sw, Opn3, Optc, Optn, Or14j4, Orai1, Orai2, Orc1, Orc2, Orc3, Orc4, Orc5, Orc6, Ormdl1, Ormdl2, Ormdl3, Os9, Osbp, Osbp2, Osbpl10, Osbpl11, Osbpl1a, Osbpl2, Osbpl3,
Osbpl5, Osbpl6, Osbpl7, Osbpl8, Osbpl9, Oscp1, Oser1, Osgep, Osgepl1, Osgin1, Osgin2, Osmr, Osr2, Ost4, Ostc, Ostf1, Ostm1, Otoa, Otub1, Otub2, Otud1, Otud3, Otud4, Otud5, Otud6b,
Otud7b, Otulin, Otulinl, Otx1, Oxa1l, Oxct1, Oxld1, Oxnad1, Oxr1, Oxsm, Oxsr1, Oxt, P2rx3, P2rx4, P2ry2, P3h1, P3h4, P4ha1, P4ha2, P4hb, Pa2g4, Pabir1, Pabir2, Pabpc1, Pabpc4,
Pabpn1, Pacc1, Pacrg, Pacrgl, Pacs1, Pacs2, Pacsin2, Pacsin3, Paf1, Pafah1b1, Pafah1b2, Pafah1b3, Pafah2, Pag1, Pagr1a, Pagr1b, Paics, Paip1, Paip2, Paip2b, Pak1ip1, Pak2, Pak4, Pakap, Palb2,
Pald1, Palld, Palm, Pals1, Pals2, Pam, Pam16, Pan2, Pan3, Pank1, Pank2, Pank3, Pank4, Panx1, Paox, Papola, Papolg, Papss1, Paqr3, Paqr4, Pard3, Pard6a, Pard6b, Pard6g, Parg,
Park7, Parl, Parn, Parp11, Parp2, Parp3, Parp4, Parp6, Parpbp, Pars2, Parvb, Pask, Pate2, Patl1, Patl2, Patz1, Pawr, Pax5, Pax6, Pax9, Paxbp1, Paxip1, Paxx, Pbdc1, Pbk,
Pbld1, Pbld2, Pbrm1, Pbx1, Pbx3, Pbx4, Pcbd2, Pcbp1, Pcbp2, Pcbp3, Pcbp4, Pcca, Pccb, Pcdh10, Pcdh17, Pcdh18, Pcdh7, Pcdh9, Pcdhgc3, Pcdhgc4, Pced1a, Pcf11, Pcgf1, Pcgf2, Pcgf3,
Pcgf5, Pcgf6, Pcid2, Pcif1, Pck2, Pclaf, Pcm1, Pcmt1, Pcmtd1, Pcmtd2, Pcna, Pcnp, Pcnt, Pcnx1, Pcnx4, Pcolce, Pcsk4, Pcsk7, Pcsk9, Pcx, Pcyox1, Pcyox1l, Pcyt1a, Pcyt2, Pdap1,
Pdcd10, Pdcd11, Pdcd2, Pdcd2l, Pdcd4, Pdcd5, Pdcd6, Pdcd6ip, Pdcd7, Pdcl, Pdcl3, Pde12, Pde1b, Pde1c, Pde3b, Pde4b, Pde4d, Pde4dip, Pde5a, Pde6d, Pde7a, Pde8a, Pdf, Pdgfa, Pdgfb,
Pdgfc, Pdgfra, Pdgfrb, Pdhb, Pdia3, Pdia4, Pdia5, Pdia6, Pdik1l, Pdk1, Pdk2, Pdk3, Pdk4, Pdlim1, Pdlim2, Pdlim5, Pdlim7, Pdp1, Pdp2, Pdpk1, Pdpr, Pdrg1, Pds5a, Pds5b, Pdss1,
Pdxdc1, Pdxk, Pdxp, Pdzd11, Pdzd2, Pdzd8, Pdzd9, Pdzrn3, Pea15a, Peak1, Pebp1, Pecr, Peds1, Peg10, Peg3, Peli1, Pelo, Pelp1, Pemt, Penk, Pepd, Per1, Per2, Pes1, Pet100,
Pet117, Pex1, Pex10, Pex11b, Pex11g, Pex12, Pex13, Pex16, Pex19, Pex26, Pex3, Pex5, Pex6, Pex7, Pfas, Pfdn2, Pfdn4, Pfdn5, Pfkfb1, Pfkfb2, Pfkfb3, Pfkfb4, Pfkl, Pfkm, Pfkp,
Pfn2, Pfn4, Pgam1, Pgam5, Pgap1, Pgap2, Pgap3, Pgbd5, Pgghg, Pggt1b, Pgk1, Pgls, Pgm2, Pgm2l1, Pgm3, Pgm5, Pgp, Pgpep1, Pgrmc1, Pgrmc2, Pgs1, Phactr4, Phax, Phb1, Phb2,
Pheta1, Pheta2, Phf1, Phf12, Phf13, Phf14, Phf19, Phf20, Phf20l1, Phf21a, Phf21b, Phf3, Phf5a, Phf6, Phf7, Phf8, Phgdh, Phip, Phka1, Phka2, Phkb, Phkg2, Phlda1, Phlda3, Phldb1,
Phlpp1, Phlpp2, Phospho1, Phospho2, Phpt1, Phrf1, Phtf2, Phykpl, Pi4k2a, Pi4k2b, Pi4ka, Pi4kb, Pias1, Pias2, Pias3, Pias4, Pibf1, Picalm, Pidd1, Pierce2, Piezo1, Piezo2, Pif1, Piga, Pigb,
Pigc, Pigf, Pigg, Pigh, Pigl, Pigm, Pign, Pigo, Pigq, Pigs, Pigt, Pigu, Pigv, Pigw, Pigx, Pigyl, Pigz, Pih1d1, Pih1d2, Pik3c2a, Pik3c2b, Pik3c3, Pik3ca, Pik3cb, Pik3ip1,
Pik3r1, Pik3r2, Pik3r3, Pik3r4, Pikfyve, Pim2, Pim3, Pimreg, Pin1, Pin4, Pink1, Pinx1, Pip4k2a, Pip4k2b, Pip4k2c, Pip4p1, Pip4p2, Pip5k1a, Pip5k1c, Pip5kl1, Pisd, Pithd1, Pitpna, Pitpnb, Pitpnc1,
Pitrm1, Pitx2, Pja2, Pjvk, Pkd1, Pkd2l2, Pkdcc, Pkia, Pkig, Pkm, Pkmyt1, Pkn2, Pkn3, Pknox1, Pknox2, Pkp4, Pla2g12a, Pla2g15, Pla2g6, Pla2g7, Plaa, Plaat3, Plag1, Plagl1, Plagl2,
Plau, Plbd2, Plcb1, Plcb3, Plcb4, Plcd1, Plcd3, Plcg1, Plcl1, Plcxd2, Pld3, Plec, Plek, Plek2, Plekha1, Plekha2, Plekha3, Plekha5, Plekha8, Plekhb2, Plekhf1, Plekhf2, Plekhg2, Plekhg4, Plekhg5,
Plekhh1, Plekhh2, Plekhh3, Plekhj1, Plekhm3, Plekho2, Plet1, Plgrkt, Plin2, Plin3, Plin4, Plk1, Plk2, Plk3, Plk4, Plod2, Plod3, Plp2, Plpbp, Plpp1, Plpp3, Plpp5, Plpp6, Plpp7, Plppr2,
Plrg1, Pls3, Plscr2, Plscr3, Pltp, Plxdc1, Plxdc2, Plxna2, Plxna3, Plxna4, Plxnb1, Plxnd1, Pm20d2, Pmaip1, Pmepa1, Pmf1, Pml, Pmm1, Pmm2, Pmp22, Pmpca, Pmpcb, Pms1, Pms2, Pmvk,
Pnisr, Pnkd, Pnkp, Pnldc1, Pnn, Pno1, Pnpla2, Pnpla3, Pnpla6, Pnpla7, Pnpla8, Pnpo, Pnpt1, Pnrc1, Pnrc2, Poc1a, Poc1b, Poc5, Pofut1, Pofut2, Pofut4, Pogk, Poglut1, Pogz, Pola1,
Pola2, Polb, Pold1, Pold2, Pold3, Poldip2, Poldip3, Pole, Pole2, Pole3, Pole4, Polg, Polg2, Polh, Poli, Polk, Poll, Polm, Poln, Polq, Polr1a, Polr1b, Polr1c, Polr1d, Polr1e,
Polr1f, Polr1g, Polr2a, Polr2b, Polr2c, Polr2d, Polr2e, Polr2f, Polr2g, Polr2h, Polr2i, Polr2j, Polr2k, Polr2l, Polr2m, Polr3a, Polr3b, Polr3c, Polr3e, Polr3f, Polr3g, Polr3gl, Polr3h, Polr3k, Polrmt,
Pom121, Pomgnt1, Pomk, Pomp, Pomt1, Pomt2, Pon2, Pop1, Pop4, Pop5, Pop7, Popdc1, Popdc2, Popdc3, Por, Porcn, Pot1a, Pou2f1, Pou2f2, Pou4f1, Ppa1, Ppa2, Ppan, Ppara, Ppargc1b,
Ppat, Ppcdc, Ppcs, Ppdpf, Ppfia1, Ppfia3, Ppfibp1, Pphln1, Ppia, Ppib, Ppic, Ppid, Ppie, Ppif, Ppig, Ppih, Ppil1, Ppil2, Ppil3, Ppil4, Ppil6, Ppip5k1, Ppip5k2, Ppm1a, Ppm1b,
Ppm1d, Ppm1f, Ppm1g, Ppm1k, Ppm1l, Ppme1, Ppox, Ppp1cb, Ppp1cc, Ppp1r12a, Ppp1r12b, Ppp1r12c, Ppp1r13b, Ppp1r13l, Ppp1r14b, Ppp1r15b, Ppp1r16a, Ppp1r2, Ppp1r21, Ppp1r35, Ppp1r37, Ppp1r3c, Ppp1r3d, Ppp1r3e, Ppp1r3f,
Ppp1r7, Ppp1r8, Ppp1r9b, Ppp2ca, Ppp2cb, Ppp2r1a, Ppp2r1b, Ppp2r2a, Ppp2r2b, Ppp2r2d, Ppp2r3a, Ppp2r5a, Ppp2r5b, Ppp2r5c, Ppp2r5d, Ppp2r5e, Ppp3ca, Ppp3cb, Ppp3cc, Ppp3r1, Ppp4c, Ppp4r1, Ppp4r2, Ppp4r3a, Ppp4r3b,
Ppp4r4, Ppp5c, Ppp6c, Ppp6r1, Ppp6r3, Pprc1, Pptc7, Ppwd1, Pqbp1, Pradc1, Praf2, Prc1, Prcc, Prcp, Prdm10, Prdm11, Prdm15, Prdm4, Prdm5, Prdm9, Prdx1, Prdx2, Prdx3, Prdx4, Prdx5,
Prdx6, Preb, Prelid1, Prelid3b, Prep, Prepl, Prex1, Prickle1, Prickle2, Prickle4, Prim1, Prim2, Primpol, Prkaa1, Prkab1, Prkab2, Prkaca, Prkacb, Prkag1, Prkag2, Prkar1a, Prkar1b, Prkar2a, Prkar2b, Prkca,
Prkce, Prkch, Prkci, Prkcq, Prkcsh, Prkd2, Prkd3, Prkdc, Prkn, Prkra, Prkrip1, Prkx, Prmt2, Prmt3, Prmt5, Prmt6, Prmt7, Prmt9, Prn, Prnp, Procr, Prorp, Proser1, Proser3, Prpf18,
Prpf19, Prpf3, Prpf31, Prpf38a, Prpf38b, Prpf39, Prpf4, Prpf40a, Prpf40b, Prpf4b, Prpf6, Prps1, Prps1l3, Prps2, Prpsap1, Prpsap2, Prr11, Prr12, Prr13, Prr14l, Prr5, Prrc1, Prrc2b, Prrc2c, Prrg1,
Prrg2, Prss16, Prss36, Prune1, Prx, Prxl2a, Prxl2c, Psap, Psat1, Psd, Psen1, Psen2, Psenen, Psip1, Pskh1, Psma1, Psma2, Psma4, Psma6, Psma7, Psmb1, Psmb2, Psmb3, Psmb4, Psmb7,
Psmb9, Psmc1, Psmc2, Psmc3, Psmc3ip, Psmc4, Psmc5, Psmc6, Psmd1, Psmd11, Psmd12, Psmd13, Psmd14, Psmd2, Psmd3, Psmd4, Psmd5, Psmd7, Psmd8, Psmd9, Psme1, Psme2, Psme3, Psme3ip1, Psme4,
Psmf1, Psmg2, Psmg3, Psmg4, Pspc1, Psph, Psrc1, Pstk, Pstpip2, Ptafr, Ptbp1, Ptbp2, Ptbp3, Ptcd1, Ptcd2, Ptcd3, Ptch1, Ptdss2, Pten, Pter, Ptger1, Ptger4, Ptges2, Ptges3, Ptges3l,
Ptgr2, Ptgr3, Ptgs2, Pth1r, Ptk2, Ptma, Ptms, Ptn, Ptov1, Ptp4a1, Ptp4a2, Ptp4a3, Ptpa, Ptpdc1, Ptpn1, Ptpn12, Ptpn13, Ptpn14, Ptpn2, Ptpn21, Ptpn23, Ptpn3, Ptpn4, Ptpn7, Ptpn9,
Ptpra, Ptprd, Ptprk, Ptprs, Ptpru, Ptrh1, Ptrh2, Ptrhd1, Pts, Pttg1, Pttg1ip, Ptx3, Puf60, Pum2, Pum3, Pura, Purb, Purg, Pus1, Pus10, Pus7l, Pusl1, Pvr, Pwp1, Pwp2,
Pwwp2a, Pwwp3a, Pwwp3b, Pxk, Pxmp2, Pxn, Pxylp1, Pycr1, Pycr2, Pygb, Pygl, Pygo2, Pym1, Pyroxd1, Pyurf, Qars1, Qdpr, Qki, Qpctl, Qrich1, Qrsl1, Qser1, Qsox1, Qsox2, Qtgal,
Qtman, Qtrt1, Qtrt2, R3hcc1, R3hcc1l, R3hdm1, R3hdm2, R3hdm4, Rab10, Rab11a, Rab11b, Rab11fip1, Rab11fip2, Rab11fip3, Rab11fip5, Rab12, Rab13, Rab14, Rab18, Rab1a, Rab1b, Rab21, Rab22a, Rab23, Rab24,
Rab27a, Rab28, Rab2a, Rab2b, Rab30, Rab31, Rab32, Rab33b, Rab34, Rab35, Rab36, Rab3c, Rab3d, Rab3gap1, Rab3gap2, Rab3il1, Rab3ip, Rab40c, Rab43, Rab4b, Rab5a, Rab5b, Rab5c, Rab5if, Rab6a
